Organism: Homo sapiens
Source: Harmonizome dataset GeneSigDB Published Gene Signatures
Set type: PubMedID
Association: gene-PubMedID associations by PubMedID of publication reporting gene signature
Measurement: association by data aggregation

Genes (117):
- ACP5 (acid phosphatase 5, tartrate resistant)
- ADCY7 (adenylate cyclase 7)
- ADGRE5 (adhesion G protein-coupled receptor E5)
- ATL2 (atlastin GTPase 2)
- B2M (beta-2-microglobulin)
- BIRC3 (baculoviral IAP repeat containing 3)
- BST1 (bone marrow stromal cell antigen 1)
- BTLA (B and T lymphocyte associated)
- C1QC (complement C1q C chain)
- C1S (complement C1s)
- CAMP (cathelicidin antimicrobial peptide)
- CASP4 (caspase 4)
- CCL19 (C-C motif chemokine ligand 19)
- CCL22 (C-C motif chemokine ligand 22)
- CCL4 (C-C motif chemokine ligand 4)
- CCR2 (C-C motif chemokine receptor 2)
- CD14 (CD14 molecule)
- CD300C (CD300c molecule)
- CD37 (CD37 molecule)
- CD53 (CD53 molecule)
- CD55 (CD55 molecule (Cromer blood group))
- CD79B (CD79b molecule)
- CD86 (CD86 molecule)
- CD96 (CD96 molecule)
- CLEC2D (C-type lectin domain family 2 member D)
- CLEC5A (C-type lectin domain containing 5A)
- CLEC7A (C-type lectin domain containing 7A)
- CLK3 (CDC like kinase 3)
- CORO1A (coronin 1A)
- CSRNP1 (cysteine and serine rich nuclear protein 1)
- CTSL (cathepsin L)
- CTSS (cathepsin S)
- CTSZ (cathepsin Z)
- CXCL13 (C-X-C motif chemokine ligand 13)
- CXCL9 (C-X-C motif chemokine ligand 9)
- CXCR4 (C-X-C motif chemokine receptor 4)
- DGKZ (diacylglycerol kinase zeta)
- DNASE1L3 (deoxyribonuclease 1L3)
- DOK2 (docking protein 2)
- ESYT1 (extended synaptotagmin 1)
- FCGR2A (Fc gamma receptor IIa)
- FCRLA (Fc receptor like A)
- GBP2 (guanylate binding protein 2)
- GBP4 (guanylate binding protein 4)
- GBP7 (guanylate binding protein 7)
- GIMAP3P (GTPase, IMAP family member 3 pseudogene)
- GPR65 (G protein-coupled receptor 65)
- GRK6 (G protein-coupled receptor kinase 6)
- GZMB (granzyme B)
- HCK (HCK proto-oncogene, Src family tyrosine kinase)
- HLA-A (major histocompatibility complex, class I, A)
- HLA-DMA (major histocompatibility complex, class II, DM alpha)
- HLA-DOA (major histocompatibility complex, class II, DO alpha)
- HLA-DOB (major histocompatibility complex, class II, DO beta)
- HLA-DQA1 (major histocompatibility complex, class II, DQ alpha 1)
- HLA-DQB1 (major histocompatibility complex, class II, DQ beta 1)
- HLA-DRB5 (major histocompatibility complex, class II, DR beta 5)
- IFI16 (interferon gamma inducible protein 16)
- IL2RG (interleukin 2 receptor subunit gamma)
- IL4R (interleukin 4 receptor)
- JAK1 (Janus kinase 1)
- JCHAIN (joining chain of multimeric IgA and IgM)
- KLRD1 (killer cell lectin like receptor D1)
- LAX1 (lymphocyte transmembrane adaptor 1)
- LCK (LCK proto-oncogene, Src family tyrosine kinase)
- LCP2 (lymphocyte cytosolic protein 2)
- LILRB4 (leukocyte immunoglobulin like receptor B4)
- LPAR6 (lysophosphatidic acid receptor 6)
- LST1 (leukocyte specific transcript 1)
- LY86 (lymphocyte antigen 86)
- LYN (LYN proto-oncogene, Src family tyrosine kinase)
- MAN1A1 (mannosidase alpha class 1A member 1)
- MAN2B1 (mannosidase alpha class 2B member 1)
- MAP3K1 (mitogen-activated protein kinase kinase kinase 1)
- MAP4K1 (mitogen-activated protein kinase kinase kinase kinase 1)
- MPEG1 (macrophage expressed 1)
- MS4A1 (membrane spanning 4-domains A1)
- NCF2 (neutrophil cytosolic factor 2)
- NCF4 (neutrophil cytosolic factor 4)
- OAS2 (2'-5'-oligoadenylate synthetase 2)
- PDK1 (pyruvate dehydrogenase kinase 1)
- PILRA (paired immunoglobin like type 2 receptor alpha)
- PIP4K2A (phosphatidylinositol-5-phosphate 4-kinase type 2 alpha)
- PTPN2 (protein tyrosine phosphatase non-receptor type 2)
- PTPN22 (protein tyrosine phosphatase non-receptor type 22)
- PTPRC (protein tyrosine phosphatase receptor type C)
- PTPRCAP (protein tyrosine phosphatase receptor type C associated protein)
- RAC2 (Rac family small GTPase 2)
- RACK1 (receptor for activated C kinase 1)
- RHOH (ras homolog family member H)
- RIPK3 (receptor interacting serine/threonine kinase 3)
- S100A8 (S100 calcium binding protein A8)
- SASH3 (SAM and SH3 domain containing 3)
- SEMA4D (semaphorin 4D)
- SESN3 (sestrin 3)
- SH3PXD2B (SH3 and PX domains 2B)
- SHISA5 (shisa family member 5)
- SIGLEC10 (sialic acid binding Ig like lectin 10)
- SMG1 (SMG1 nonsense mediated mRNA decay associated PI3K related kinase)
- SRGN (serglycin)
- STAT1 (signal transducer and activator of transcription 1)
- STAT3 (signal transducer and activator of transcription 3)
- STAT4 (signal transducer and activator of transcription 4)
- STK10 (serine/threonine kinase 10)
- STK17B (serine/threonine kinase 17b)
- STK4 (serine/threonine kinase 4)
- SYK (spleen associated tyrosine kinase)
- TLN1 (talin 1)
- TLR1 (toll like receptor 1)
- TNFRSF13B (TNF receptor superfamily member 13B)
- TNFRSF4 (TNF receptor superfamily member 4)
- TNFRSF9 (TNF receptor superfamily member 9)
- TP53INP1 (tumor protein p53 inducible nuclear protein 1)
- TTLL1 (TTL family tubulin polyglutamylase complex subunit L1)
- WDR75 (WD repeat domain 75)
- YPEL3 (yippee like 3)
- ZBP1 (Z-DNA binding protein 1)

Gene list: 15504237-Table1
Study: PMID:15504237
Link: http://genesigdb.org/genesigdb/signaturedetail.jsp?signatureId=15504237-Table1
